# positive regulation of maintenance of mitotic sister chromatid cohesion

Organism: Mus musculus
Source: Gene Ontology annotations
Aspect: biological process
Evidence codes: IEA electronic annotation; ISO sequence orthology; ISS sequence or structural similarity

Any process that increases the extent to which the association between sister chromatids of a replicated chromosome is maintained during a mitotic cell cycle.

Genes annotated directly (5):
- Macroh2a1 (macroH2A.1 histone): involved in, IEA; ISO
- Nsmce2 (NSE2/MMS21 homolog, SMC5-SMC6 complex SUMO ligase): involved in, ISS; IEA; ISO
- Slf1 (SMC5-SMC6 complex localization factor 1): involved in, ISS; IEA; ISO
- Slf2 (SMC5-SMC6 complex localization factor 2): involved in, ISS; ISO
- Smc5 (structural maintenance of chromosomes 5): involved in, ISS; ISO

Further genes annotated to more specific terms (1):
Bub1

Identifier: GO:0034184
Parent terms: is a positive regulation of maintenance of sister chromatid cohesion; is a regulation of maintenance of mitotic sister chromatid cohesion
Regulates: positively regulates maintenance of mitotic sister chromatid cohesion
Child terms with annotated genes: positive regulation of maintenance of mitotic sister chromatid cohesion, centromeric (1)
